# stem cell factor receptor activity

Organism: Homo sapiens
Source: Gene Ontology annotations
Aspect: molecular function
Evidence codes: IEA electronic annotation

Combining with stem cell factor (SCF) receptor ligand and transmitting the signal from one side of the membrane to the other to initiate a change in cell activity by catalysis of the reaction: ATP + a protein-L-tyrosine = ADP + a protein-L-tyrosine phosphate. Stem cell factor is a cytokine that stimulates mast cell growth and differentiation.

Genes annotated directly (1):
- KIT (KIT proto-oncogene, receptor tyrosine kinase): enables, IEA

Identifier: GO:0005020
Synonyms: KIT ligand receptor activity; KL receptor activity; SCF receptor activity
Parent terms: is a transmembrane receptor protein tyrosine kinase activity
